Organism: Homo sapiens
Source: Enrichr library PFOCR Pathways 2023
Set type: genes read from a pathway figure of a published paper
Resource: https://pfocr.wikipathways.org/

Genes (15):
- WASF1 (WASP family member 1)
- FYN (FYN proto-oncogene, Src family tyrosine kinase)
- VLDLR (very low density lipoprotein receptor)
- NEFH (neurofilament heavy chain)
- PIN1 (peptidylprolyl cis/trans isomerase, NIMA-interacting 1)
- DCTN1 (dynactin subunit 1)
- NEFL (neurofilament light chain)
- DAB1 (DAB adaptor protein 1)
- MAPT (microtubule associated protein tau)
- NEFM (neurofilament medium chain)
- DCTN2 (dynactin subunit 2)
- GSK3B (glycogen synthase kinase 3 beta)
- CDK5 (cyclin dependent kinase 5)
- CDK5R1 (cyclin dependent kinase 5 regulatory subunit 1)
- CAT (catalase)

Set: PMC3394120 F4
Study: PMC3394120
